microRNA set: cysteine-type endopeptidase activity involved in execution phase of apoptosis (GO:0097200)
Species: Homo sapiens
Database: miEAA, GO Annotations indirect mature

microRNAs (52):
hsa-let-7a-5p, hsa-let-7b-3p, hsa-let-7c-5p, hsa-let-7g-5p, hsa-miR-106a-5p, hsa-miR-106b-5p, hsa-miR-122-5p, hsa-miR-128-3p, hsa-miR-132-3p, hsa-miR-138-5p, hsa-miR-143-3p, hsa-miR-146a-5p, hsa-miR-155-5p, hsa-miR-1909-5p, hsa-miR-192-5p, hsa-miR-196a-5p, hsa-miR-215-5p, hsa-miR-221-3p, hsa-miR-224-5p, hsa-miR-26a-1-3p, hsa-miR-26b-5p, hsa-miR-30a-5p, hsa-miR-30b-5p, hsa-miR-30c-5p, hsa-miR-30d-5p,
hsa-miR-30e-5p, hsa-miR-34a-5p, hsa-miR-3611, hsa-miR-363-3p, hsa-miR-3680-3p, hsa-miR-374a-5p, hsa-miR-375-3p, hsa-miR-382-5p, hsa-miR-421, hsa-miR-4480, hsa-miR-4666b, hsa-miR-4709-3p, hsa-miR-4770, hsa-miR-484, hsa-miR-5011-3p, hsa-miR-548n, hsa-miR-562, hsa-miR-582-5p, hsa-miR-6076, hsa-miR-6088, hsa-miR-6124, hsa-miR-651-3p, hsa-miR-6797-3p, hsa-miR-885-5p, hsa-miR-888-5p,
hsa-miR-943, hsa-miR-98-5p
